# protein phosphorylation

Organism: Gallus gallus
Source: Gene Ontology annotations
Aspect: biological process
Evidence codes: IDA direct assay; ISA sequence alignment; ISS sequence or structural similarity

The process of introducing a phosphate group on to a protein.

Genes annotated directly (4):
- ATVR1 (serine/threonine-protein kinase receptor): involved in, ISA PMID:10885742
- SIK1 (salt inducible kinase 1): involved in, IDA PMID:11027514
- TGFB2 (transforming growth factor beta 2): involved in, ISA PMID:10401723
- TGFBR2 (transforming growth factor beta receptor 2): involved in, ISA PMID:8167376

Genes annotated directly: involved in, ISS (9):
- LIMK2 (LIM domain kinase 2)
- LIMK1 (LIM domain kinase 1)
- DYRK2 (dual specificity tyrosine phosphorylation regulated kinase 2)
- NTRK1 (neurotrophic receptor tyrosine kinase 1)
- STK11 (serine/threonine kinase 11)
- CSNK1A1 (casein kinase 1 alpha 1)
- ROS1 (ROS proto-oncogene 1, receptor tyrosine kinase)
- HIPK2 (homeodomain interacting protein kinase 2)
- CSNK1E (casein kinase 1 epsilon)

Further genes annotated to more specific terms (12):
PCK1, EPHB1, SYK, STK10, JAK2, AFAP1, NTRK2, EPHB2, MOS, PTK2, ULK3, FYN

Identifier: GO:0006468
Synonyms: protein amino acid phosphorylation
Parent terms: is a phosphorylation; is a protein modification process
Child terms with annotated genes: peptidyl-serine phosphorylation (1); peptidyl-threonine phosphorylation (1); peptidyl-tyrosine phosphorylation (5); peptidyl-arginine phosphorylation (1); protein autophosphorylation (9)
